Organism: Arabidopsis thaliana
Source: Gene Ontology annotations
Aspect: molecular function
Evidence codes: IDA direct assay

Genes annotated directly (1):
- AT1G27070 (5'-AMP-activated protein kinase-like protein): enables, IDA PMID:28684429

GO term: maltoheptaose binding
Binding to maltoheptaose.
Identifier: GO:2001071
Parent terms: is a oligosaccharide binding
